Organism: Rattus norvegicus
Source: Alliance of Genome Resources disease annotations
Evidence codes: IEA electronic annotation

Associated genes (1):
- Epas1 (endothelial PAS domain protein 1): implicated via orthology, IEA based on EPAS1 (Hsa)

Disease: familial erythrocytosis 4
A primary polycythemia that has material basis in autosomal dominant inheritance of gain-of-function mutations in the EPAS1 gene on chromosome 2p21.
Identifier: DOID:0080339
Synonyms: ECYT4; EPAS1-RELATED CONDITION
Parent terms: is a primary polycythemia
